Organism: Homo sapiens
Source: Enrichr library GO Biological Process 2026
Set type: genes annotated to a Gene Ontology biological process
Resource: http://www.geneontology.org/

Genes (9):
- PRKCB (protein kinase C beta)
- CTDNEP1 (CTD nuclear envelope phosphatase 1)
- LPIN1 (lipin 1)
- PLK1 (polo like kinase 1)
- VRK1 (VRK serine/threonine kinase 1)
- CDK1 (cyclin dependent kinase 1)
- PRKCA (protein kinase C alpha)
- DCTN1 (dynactin subunit 1)
- NEK6 (NIMA related kinase 6)

Gene set: Mitotic Nuclear Membrane Disassembly (GO:0007077)
